Organism: Homo sapiens
Source: Harmonizome dataset GAD Gene-Disease Associations
Set type: disease
Association: gene-disease associations curated from genetic association studies
Measurement: genetic association by data aggregation from genome-wide association and other genetic association studies

Genes (26):
CYP3A5, MEFV, AGTR1, AKAP10, ESR2, KCNAB1, ACE, APOB, CYP19A1, MTHFR, SHBG, APOE, CYP2D6, AGT, LHB, KL, LRP1B, ESR1, SRD5A2, CYP17A1, LHCGR, PPARA, APOA5, ABCB1, HMOX1,
AR

Gene list: aging
A developmental process that is a deterioration and loss of function over time. Aging includes loss of functions such as resistance to disease, homeostasis, and fertility, as well as wear and tear. Aging includes cellular senescence, but is more inclusive. May precede death (GO:0016265) and may succeed developmental maturation (GO:0021700). (Gene Ontology, GO_0007568)
